# PMC6083010 F3

Organism: Homo sapiens
Source: Enrichr library PFOCR Pathways 2023
Set type: genes read from a pathway figure of a published paper
Resource: https://pfocr.wikipathways.org/

Genes (50):
MAK IFNA1 IFNB1 PRL IRF5 HIF1A IFNAR1 NOS2 TLR4 PARP1 IFNL1 SASH1 IFNL4 DOCK8 FADD RIGI CHUK IFNA2 TNK1 JAK1 IL21 STAT1 TICAM1 IRF3 APP
IRF7 STAT2 MAVS IKBKG TGM2 NFATC2 STAT4 EIF2AK2 IFNG IFNAR2 IRF1 IFNA13 TLR7 SYVN1 SAMSN1 MYD88 TIRAP FZD9 TLR9 TLR3 RELA PARP9 F2RL1 MSC PAF1

Study: PMC6083010
